Organism: Xenopus laevis
Source: Alliance of Genome Resources disease annotations
Evidence codes: IEA electronic annotation

Associated genes (17):
- zpr1.L (ZPR1 zinc finger L homeolog): implicated via orthology, IEA based on ZPR1 (Hsa)
- vdr.L (vitamin D receptor L homeolog): implicated via orthology, IEA based on VDR (Hsa)
- bdnf.S (brain-derived neurotrophic factor S homeolog): marker via orthology, IEA based on BDNF (Hsa)
- igf1.S (insulin like growth factor 1 S homeolog): marker via orthology, IEA based on IGF1 (Hsa)
- odc1.S (ornithine decarboxylase 1 S homeolog): implicated via orthology, IEA based on ODC1 (Hsa)
- vdr.S (vitamin D receptor S homeolog): implicated via orthology, IEA based on VDR (Hsa)
- igf1.L (insulin like growth factor 1 L homeolog): marker via orthology, IEA based on IGF1 (Hsa)
- tpmt.L (thiopurine S-methyltransferase L homeolog): implicated via orthology, IEA based on TPMT (Hsa)
- foxn1.S (forkhead box N1 S homeolog): implicated via orthology, IEA based on FOXN1 (Hsa)
- esr2.L (estrogen receptor 2 L homeolog): implicated via orthology, IEA based on ESR2 (Hsa)
- cldn1.S (claudin 1 S homeolog): implicated via orthology, IEA based on CLDN1 (Hsa)
- srebf1.L (sterol regulatory element binding transcription factor 1 L homeolog): implicated via orthology, IEA based on SREBF1 (Hsa)
- cldn1.L (claudin 1 L homeolog): implicated via orthology, IEA based on CLDN1 (Hsa)
- foxn1.L (forkhead box N1 L homeolog): implicated via orthology, IEA based on FOXN1 (Hsa)
- srebf1.S (sterol regulatory element binding transcription factor 1 S homeolog): implicated via orthology, IEA based on SREBF1 (Hsa)
- odc1.L (ornithine decarboxylase 1 L homeolog): implicated via orthology, IEA based on ODC1 (Hsa)
- bdnf.L (brain-derived neurotrophic factor L homeolog): marker via orthology, IEA based on BDNF (Hsa)

Further genes annotated to more specific terms (49):
ahsg.L, alx4.L, alx4.S, antxr1.L, antxr1.S, ar.L, ctla4.L, ctla4.S, dcaf17.L, dnmt1.L, dnmt1.S, ednra.L, ednra.S, ehmt2.L, gja1.L, gja1.S, hdac1.L, hdac1.S, hdac2.L, hdac2.S, hdac7.L, hdac7.S, htra1.L, htra1.S, il18.L,
il18.S, kdm1a.L, kdm1a.S, kdm4a.L, kdm4a.S, kdm4b.L, kdm4c.L, kdm4c.S, kdm5a.L, kdm5a.S, lipi.L, lipi.S, lss.S, mbtps2.L, mx1.L, notch4.S, ppp1cb.L, ppp1cb.S, ptpn22.L, rbm28.L, shoc2.L, shoc2.S, sox18.L, sox18.S

Disease: alopecia
A hypotrichosis that is characterized by a loss of hair from the head or body.
Identifier: DOID:987
Synonyms: AGA1; alopecia cicatrisata; alopecia cicatrisatas; androgenetic alopecia 1; Baldness; Female Pattern Baldness
Parent terms: is a hypotrichosis; is a Anatomical Pathological Conditions
Child terms with annotated genes: androgenic alopecia (1); mandibulofacial dysostosis with alopecia (2); T-cell immunodeficiency, congenital alopecia, and nail dystrophy (2); autosomal recessive cerebral arteriopathy with subcortical infarcts and leukoencephalopathy 2 (2); alopecia-mental retardation syndrome (2); frontonasal dysplasia 2 (2); hypotrichosis 7 (2); hypotrichosis-lymphedema-telangiectasia-renal defect syndrome (2); loose anagen hair syndrome (4); alopecia, neurologic defects, and endocrinopathy syndrome (1); GAPO syndrome (2); Woodhouse-Sakati syndrome (1); IFAP Syndrome (1); Alopecia Congenita Keratosis Palmoplantaris (2); alopecia areata (25)
